GO term: response to ethanol
Species: Rattus norvegicus
Database: Gene Ontology annotations
Description: Any process that results in a change in state or activity of a cell or an organism (in terms of movement, secretion, enzyme production, gene expression, etc.) as a result of an ethanol stimulus.
Identifier: GO:0045471
Parent terms: is a response to alcohol
Child terms with annotated genes: behavioral response to ethanol (20); cellular response to ethanol (49)
Aspect: biological process
Evidence codes: IDA direct assay; IEA electronic annotation; IEP expression pattern; IMP mutant phenotype; ISO sequence orthology; ISS sequence or structural similarity

Genes annotated directly (301):
- Pdyn: involved in, IEP PMID:21507157
- Pomc: involved in, IEP PMID:16925589; IEP PMID:28511993
- Ptk2b (protein tyrosine kinase 2 beta): involved in, IEP PMID:12684223
- Tgfb1: involved in, IEP PMID:28320086; IEP PMID:29399060
- Actc1: involved in, IEP PMID:15690316
- Grin2a: acts upstream of or within, ISO | involved in, IEP PMID:19673743; IMP PMID:27876530; IEA; ISO
- Arc: involved in, IEP PMID:18322102; IEP PMID:21182574; IEP PMID:25814047
- Adcyap1: involved in, IEP PMID:16820725
- Trh: involved in, IEP PMID:15680480
- Ehmt2: involved in, IEP PMID:23413810; IEP PMID:37402853
- Gad1: involved in, IEP PMID:15729141
- Npy1r: involved in, IEP PMID:19267419; IEP PMID:27061086; IEP PMID:32057593
- Nqo1: involved in, IEP PMID:20833713
- Rhoa: involved in, IEP PMID:17109064; IEP PMID:17442046
- Prkcd: involved in, IEP PMID:17728104
- Cdk2: involved in, IEP PMID:16689928
- Ntrk2: involved in, IEP PMID:18322102
- Pth: involved in, IEP PMID:23376407
- Rps6kb1 (ribosomal protein S6 kinase B1): involved in, IEP PMID:15547464
- Icam1: involved in, IEP PMID:20726338
- Rgs4: involved in, IEP PMID:28736108
- Gfap: involved in, IEP PMID:32057593
- S100a9: involved in, IEP PMID:17207109
- Gstm1: involved in, IEP PMID:22545783
- Sell: involved in, IEP PMID:22521742
- Elk1: involved in, IEP PMID:18322102
- Fn1: involved in, IEP PMID:23867237
- Gata3: involved in, IEP PMID:19428696
- Rgs2: involved in, IEP PMID:28736108
- Rpl10a: involved in, IEP PMID:1448059
- Setd7: involved in, IEP PMID:23413810
- Cyp2c7: involved in, IEP PMID:10660124
- Mmp9: involved in, IEP PMID:17603938; IEP PMID:20405265
- Ager: involved in, IEP PMID:23867237; IEP PMID:29753380; IEP PMID:32664441
- Casp12: involved in, IEP PMID:17433554
- Ntrk3: involved in, IEP PMID:11743997
- Dmap1: involved in, IEP PMID:24527678
- Npy2r: involved in, IEP PMID:32057593
- Lep: involved in, IEP PMID:23380443; IEP PMID:29089335
- Egr1: involved in, IEP PMID:11751152
- Eif4g1: involved in, IEP PMID:15388509
- Oprd1: involved in, IEP PMID:28511993; IEA
- Tlr4: involved in, IMP PMID:16272348; IEP PMID:23277536; IEP PMID:23867237
- Casp3 (caspase 3): involved in, IEP PMID:23102656; IEP PMID:30926569
- Nppc: involved in, IEP PMID:9042593
- Ctsk: involved in, IEP PMID:22576626
- Rxra: involved in, IEP PMID:19791468
- Cd27: involved in, IEP PMID:16698589
- Spi1: involved in, IEP PMID:22576626
- Dnmt3a: involved in, IEP PMID:24968059
- Bid: involved in, IEP PMID:25623406
- Vcam1: involved in, IEP PMID:22521742
- Casp9: involved in, IEP PMID:30926569
- Fgf2: involved in, IMP PMID:28821667
- Chrm2: involved in, IEP PMID:37402853
- Tp53: involved in, IEP PMID:20961644
- Ep300: involved in, IEP PMID:17208223
- Rps2: involved in, IEP PMID:1448059
- Pcmt1: involved in, IEP PMID:17336420
- Sox2: involved in, IEP PMID:30277635
- Cacna1b: involved in, IEP PMID:16860782
- Tnf: involved in, IEP PMID:23277536; IEP PMID:23867237; IEP PMID:27939985; IEP PMID:29089335; 7 more
- Csf2ra: involved in, IEP PMID:16877635
- Stat3: involved in, IEP PMID:17916759
- Jun: involved in, IEP PMID:22576626
- Hspa1a: involved in, IEP PMID:23047067
- Fech: involved in, IEP PMID:12426626
- Prkca: involved in, IMP PMID:17408632
- Drd2 (dopamine receptor D2): involved in, IEP PMID:18536982; IEP PMID:23413777; IEA
- Igf1r (insulin-like growth factor 1 receptor): involved in, IDA PMID:17645580; IEP PMID:24239160
- Chrnb2: acts upstream of or within, ISO | involved in, IEP PMID:37402853; IEA
- Pemt: involved in, IEP PMID:17156888
- Mgll: involved in, IEP PMID:32057593
- Pebp1: involved in, IEP PMID:18067547
- Abcb11: involved in, IEP PMID:27939985
- Actr2: involved in, IEP PMID:26185205
- Aldh1a1: involved in, IDA PMID:17673211
- Fyn: acts upstream of or within, ISO
- Apobec1: involved in, IDA PMID:9826530
- Chrna7: acts upstream of or within, ISO | involved in, IEP PMID:37402853; IEA
- Setdb1: involved in, IEP PMID:23413810
- Oprk1: involved in, IEP PMID:10554970; IEP PMID:28511993; IEP PMID:9645969; IEA
- Casp8: involved in, IDA PMID:18269875; IEP PMID:30926569
- Cd68 (Cd68 molecule): involved in, IEP PMID:23277536; IEP PMID:29399060
- Adh1c: involved in, IEP PMID:23413777
- Hmgb1: involved in, IEP PMID:23867237; IEP PMID:32664441; IEP PMID:37402853
- Pax6: involved in, IEP PMID:21073715
- Ccnd2: involved in, IEP PMID:12480138
- Napepld: involved in, IEP PMID:32057593
- Reln: involved in, IEP PMID:15166098
- Tbxas1: involved in, IEP PMID:9262373
- Adipor2: involved in, IEP PMID:23838384
- Hsd3b1: involved in, IEP PMID:17193892
- Grin2b: acts upstream of or within, ISO | involved in, IEP PMID:19673743; IEP PMID:32664441; IEA; ISO
- Maob: involved in, IEP PMID:20022592
- Atp5mc3: involved in, IEP PMID:11459924
- Oprl1: involved in, IMP PMID:24169802; IEA
- Tjp1: involved in, IEP PMID:17515855; IEP PMID:23277536
- Gnrh1: acts upstream of or within, ISO
- Flt1: involved in, IEP PMID:11842056
- Gapdh: involved in, IEP PMID:12700235
- Polb: involved in, IEP PMID:18259862
- Eef2: involved in, IEP PMID:12899944
- Mgmt (O-6-methylguanine-DNA methyltransferase): involved in, IEP PMID:11524300
- Cyp3a9 (cytochrome P450, family 3, subfamily a, polypeptide 9): involved in, IEP PMID:11046114
- Tlr2: involved in, IEP PMID:23277536
- Slc1a2: involved in, IEP PMID:32664441; IEP PMID:36153003
- Slc18a3 (solute carrier family 18 member A3): involved in, IEP PMID:37402853
- Il13: involved in, IEP PMID:16698589
- Cd4: involved in, IEP PMID:8214423; IEP PMID:9744851
- Arsa (arylsulfatase A): involved in, IDA PMID:17067361
- App (amyloid beta precursor protein): involved in, IEP PMID:24595328
- Adipoq: involved in, IEP PMID:17047161
- Crh: involved in, IEP PMID:21597991
- Ppara: involved in, IEP PMID:27939985; IEP PMID:32057593
- Prl: involved in, IEP PMID:17526938
- Actg2: involved in, IEP PMID:28320086
- Gk: involved in, IDA PMID:9923724
- Ngfr: involved in, IEP PMID:37402853; IEP PMID:9267539
- Insr (insulin receptor): involved in, IEP PMID:19185210
- Fosb: involved in, IEP PMID:19324071; IEP PMID:20626732; IEP PMID:22792289; IEP PMID:33662520
- Mfn1: involved in, IEP PMID:24751540
- Penk: involved in, IEP PMID:20184566; IDA PMID:9581644
- Stat5a: involved in, IEP PMID:16946407
- Creb1: involved in, IEP PMID:18322102; IEP PMID:19324071; IDA PMID:9581644
- Rest: involved in, IEP PMID:37402853
- Gstp1: involved in, IEP PMID:2206462
- Phb1: involved in, IEP PMID:16825707
- Ces1d (carboxylesterase 1D): involved in, IEP PMID:11478744
- Cldn5: involved in, IEP PMID:17889313
- Chat: involved in, IEP PMID:17045751; IEP PMID:37402853
- Tnfrsf1a: involved in, IEP PMID:15353169
- Cyp2e1: involved in, IEP PMID:16337197; IEP PMID:23413777
- Ocln (occludin): involved in, IEP PMID:31116255
- Rps4x: involved in, IEP PMID:1448059
- Bak1: involved in, IEP PMID:20028358
- Ccnd1: involved in, IEP PMID:17015179
- Hmgcr: involved in, IEP PMID:20041784
- Hsd17b3: involved in, IEP PMID:17193892
- Alad: involved in, IDA PMID:2394940
- Myc: involved in, IEP PMID:12370848
- Gabrb3: acts upstream of or within, IDA PMID:23763370
- Psmd14: involved in, IEP PMID:19609968
- Sdf4: involved in, IEP PMID:18355758
- Faah: involved in, IMP PMID:29071769; IEP PMID:32057593
- Ache: involved in, IEP PMID:37402853; IEP PMID:8293290
- Birc2: involved in, IEP PMID:16687129
- Vhl: involved in, IEP PMID:15507234
- Fgfr2: involved in, IEP PMID:16770775
- Adcyap1r1: involved in, IEP PMID:16820708
- Drd1: involved in, IEP PMID:23873704
- Acp5: involved in, IEP PMID:22576626
- Mitf: involved in, IEP PMID:22576626
- Spink1: involved in, IEP PMID:11484913
- Tbxa2r: involved in, IEP PMID:9262373
- Th: involved in, IEP PMID:16713504; ISO
- Irs1: involved in, IDA PMID:12700235
- Cdk1: involved in, IDA PMID:18181150
- Atp5f1a: involved in, IEP PMID:25222487
- Aacs: involved in, IDA PMID:8104400
- Abat: involved in, IDA PMID:7710740
- Nkx2-1: involved in, IEP PMID:15893608
- Ca3: involved in, IEP PMID:19239903
- Mapt: involved in, IEP PMID:24595328
- Bad: involved in, IEP PMID:17283395
- Gabrg2: involved in, IEP PMID:11410716; IEP PMID:12488536; IEP PMID:18514412
- Urod: involved in, IEP PMID:12426626
- Nos3: involved in, IEP PMID:18284813
- Oprm1: involved in, IDA PMID:17156932; IEP PMID:28511993; IEA
- Cldn3: involved in, IEP PMID:17889313
- Pten: involved in, IEP PMID:12939597
- Rela: involved in, IEP PMID:29399060; IEP PMID:31116255
- Drd3: acts upstream of or within, ISO
- mt-Cytb (cytochrome b, mitochondrial): involved in, IEP PMID:6263903
- Htr3a: involved in, IEP PMID:16876304; IEP PMID:22140596
- Drd4: involved in, IEP PMID:23413777
- Nfkb1: involved in, IEP PMID:27939985
- Neu2: involved in, IEP PMID:16713441
- Homer2: involved in, IEP PMID:19673743
- Tat: involved in, IEP PMID:6113599
- Gsr: involved in, IEP PMID:23905773
- Bglap: involved in, IEP PMID:19330277
- Igf2: involved in, IEP PMID:18505416
- Csf3: involved in, IEP PMID:9835289
- Fgf19: involved in, IEP PMID:27939985
- Bdh1 (3-hydroxybutyrate dehydrogenase 1): involved in, IEP PMID:8104400
- Hspa1b: involved in, IEP PMID:23047067
- Crp: involved in, IEP PMID:22521742
- Aldh2: involved in, IEP PMID:28688179
- Nr0b2 (nuclear receptor subfamily 0, group B, member 2): involved in, IEP PMID:27939985
- Slc10a1: involved in, IEP PMID:27939985
- Got2 (glutamic-oxaloacetic transaminase 2): involved in, ISO
- Tyms: involved in, IEP PMID:9305788
- Slc2a4: involved in, IEP PMID:18959809
- Oxct1: involved in, IEP PMID:8104400
- Apoe: involved in, IEP PMID:11839466
- Cat: involved in, IEP PMID:9250541
- Fas: involved in, IEP PMID:27939985
- Nlrp3 (NLR family, pyrin domain containing 3): involved in, IEP PMID:27939985
- Aif1: involved in, IEP PMID:32057593
- Nfkbia: involved in, IEP PMID:27939985; IEP PMID:29458194
- Gabbr1: involved in, IEP PMID:16246313
- Lct: involved in, IDA PMID:15849819
- Cnr2: involved in, IEP PMID:32057593
- Prkcb: involved in, IEP PMID:16997974
- S100a8: involved in, IEP PMID:17207109
- Nos1: involved in, IEP PMID:12581836; IEP PMID:16737454
- Tacr1: involved in, IMP PMID:18555214
- Hamp: involved in, IEP PMID:19008338
- St6gal1: involved in, IEP PMID:9046376
- G6pd: involved in, IDA PMID:18488910
- Pnmt (phenylethanolamine-N-methyltransferase): involved in, IEP PMID:21382450
- Il1b: involved in, IEP PMID:23206318; IEP PMID:29458194; IEP PMID:29685140; IEP PMID:31840601; 1 more
- Tdo2: involved in, IEP PMID:6113599
- Igf1: involved in, IDA PMID:17645580; IEP PMID:24239160
- Pik3r1: involved in, IEP PMID:17622585
- Dbh: involved in, IEP PMID:16713504; IEA
- Pla2g4a: involved in, IEP PMID:23102656
- Sod1: acts upstream of or within, ISO | involved in, ISS
- Il2: involved in, IDA PMID:8045674
- Grm5: involved in, IEP PMID:32664441
- Tnc: involved in, IEP PMID:15565633
- Prf1: involved in, IEP PMID:14978081
- Alas1: involved in, IEP PMID:18472004
- Pnoc: involved in, IEP PMID:21507157; IMP PMID:24169802
- Sirt1: involved in, IDA PMID:24570955
- Adh7: involved in, ISO
- Dnmt3l: involved in, IEP PMID:24968059
- Sparc (secreted protein acidic and cysteine rich): involved in, IEP PMID:11371715
- Cldn18: involved in, IEP PMID:17889313
- Rgs7: involved in, IEP PMID:28736108
- Grin3a: involved in, IEA; ISO
- Nr1h4: involved in, IEP PMID:27939985
- Slc6a3: involved in, IDA PMID:15897718
- Il6r: involved in, IEP PMID:15084893
- mt-Nd4: involved in, IEP PMID:9309317
- Rgs19 (regulator of G-protein signaling 19): involved in, IEP PMID:28736108
- Ogg1: involved in, IEP PMID:11524300
- Cnr1: involved in, IMP PMID:19860799
- Hpgd: involved in, IDA PMID:6574558
- Eef1b2: involved in, IDA PMID:19941308
- Adh4: involved in, IEP PMID:23413777
- Rbp4: involved in, IEP PMID:17624994
- Daglb: involved in, IEP PMID:32057593
- Dnmt1: involved in, IEP PMID:24968059
- Cldn7: involved in, IEP PMID:17889313
- Hspa8: involved in, IEP PMID:12170112
- Star: involved in, IEP PMID:16930210; IEP PMID:20633208
- Rara: involved in, IDA PMID:12954654
- Cartpt: involved in, IEP PMID:16539670
- Srebf1: involved in, IEP PMID:27939985
- Cd14: involved in, IEP PMID:10414605; IEP PMID:23277536
- Htr1b: involved in, IMP PMID:16212943
- Ccne1 (cyclin E1): involved in, IEP PMID:16689928
- Avp: involved in, IEP PMID:11208575; IEP PMID:18464746; IEP PMID:21575018; IMP PMID:9030416
- S100b: involved in, IEP PMID:23867237
- Cdo1 (cysteine dioxygenase type 1): involved in, IDA PMID:12908607
- Gabra6: involved in, IEP PMID:23413777
- Tnfsf11: involved in, IEP PMID:22576626
- mt-Co2: involved in, IEP PMID:23867237
- Hmgcs2: involved in, IEP PMID:17964421
- Ugt1a1: involved in, IEP PMID:11848303
- Cybb: involved in, IEP PMID:23867237
- Cyp7a1: involved in, IEP PMID:27939985
- Npy5r: involved in, IEP PMID:32057593
- Shh: involved in, IDA PMID:19139721
- Il4: involved in, IEP PMID:20116195
- Rps3a (ribosomal protein S3a): involved in, IEP PMID:1448059
- Fos: involved in, IEP PMID:22576626
- Ccl2: involved in, IEP PMID:17935147; IEP PMID:23867237; IEP PMID:37402853
- Cbl: involved in, IEP PMID:16105861
- Lbp: involved in, IEP PMID:23277536
- Grin1: involved in, ISO
- Esr2: involved in, IEP PMID:23591044; IEP PMID:27602328
- Tnfrsf11a: involved in, IEP PMID:22576626
- Tufm: involved in, IEP PMID:21350184
- Kcnc2: involved in, IEP PMID:21234782
- Il6: involved in, IEP PMID:28320086; IEP PMID:29089335; IEP PMID:29458194; IEP PMID:29685140; 5 more
- Aqp4: involved in, IEP PMID:23102656
- Gria1: involved in, IEP PMID:21041654; IEP PMID:25129673
- Parp1: involved in, IEP PMID:23102656
- Cldn1: involved in, IEP PMID:17889313; IEP PMID:31116255
- Stat5b: involved in, IEP PMID:12933671
- Bcl2: involved in, IEP PMID:15469889; IDA PMID:18259862
- Bdnf (brain-derived neurotrophic factor): involved in, IEP PMID:18322102; IEP PMID:21182574; IEP PMID:25814047
- Dagla: involved in, IEP PMID:32057593
- Atp5mc2: involved in, IEP PMID:11459924
- Eif4ebp1: involved in, IEP PMID:15388509
- Pdia3: involved in, IEP PMID:22545783
- Ldlr: involved in, IEP PMID:20028367
- Mstn: involved in, IEP PMID:14749210
- Rpl15: involved in, IEP PMID:1448059
- Cpt1a: involved in, IEP PMID:27939985
- Ggh: involved in, IDA PMID:6147245
- Ctsb: involved in, IEP PMID:17935147
- Myd88: involved in, IEP PMID:21276439; IEP PMID:23867237
- Mc4r: involved in, IEP PMID:31840601
- Ar (androgen receptor): involved in, IDA PMID:3678734
- Gsn: involved in, IEP PMID:12899944
- Pla2g6: involved in, IEP PMID:23102656
- Lhx8: involved in, IEP PMID:37402853

Shown not to apply (1):
- Drd3 : acts upstream of or within, ISO

Further genes annotated to more specific terms (47):
- Adcy7 (adenylate cyclase 7)
- Birc5 (baculoviral IAP repeat-containing 5)
- Ccl5 (C-C motif chemokine ligand 5)
- Ccl7 (C-C motif chemokine ligand 7)
- Crhbp (corticotropin releasing hormone binding protein)
- Crhr1 (corticotropin releasing hormone receptor 1)
- Eps8 (EGFR pathway substrate 8, signaling adaptor)
- Gal (galanin and GMAP prepropeptide)
- Glra1 (glycine receptor, alpha 1)
- Glra2 (glycine receptor, alpha 2)
- Glra3 (glycine receptor, alpha 3)
- Hcrt (hypocretin neuropeptide precursor)
- Hdac2 (histone deacetylase 2)
- Hoxa1 (homeobox A1)
- Itpr2 (inositol 1,4,5-trisphosphate receptor, type 2)
- Kcnmb1 (potassium calcium-activated channel subfamily M regulatory beta subunit 1)
- Kif5a (kinesin family member 5A)
- L1cam (L1 cell adhesion molecule)
- Mir10a (microRNA 10a)
- Mir10b (microRNA 10b)
- Mir145 (microRNA 145)
- Mir152 (microRNA 152)
- Mir154 (microRNA 154)
- Mir200a (microRNA 200a)
- Mir296 (microRNA 296)
- Mir30a (microRNA 30a)
- Mir30e (microRNA 30e)
- Mir339 (microRNA 339)
- Mir496 (microRNA 496)
- Mir7b (microRNA 7b)
- Mir9-1 (microRNA 9-1)
- Mir9-2 (microRNA 9-2)
- Mir9-3 (microRNA 9-3)
- Ncam1 (neural cell adhesion molecule 1)
- Ppp2ca (protein phosphatase 2 catalytic subunit alpha)
- Prkaa1 (protein kinase AMP-activated catalytic subunit alpha 1)
- Prkce (protein kinase C, epsilon)
- Rps6 (ribosomal protein S6)
- Slc23a2 (solute carrier family 23 member 2)
- Sod2 (superoxide dismutase 2)
- Sptbn2 (spectrin, beta, non-erythrocytic 2)
- Tp53inp1 (tumor protein p53 inducible nuclear protein 1)
- Ugt1a5 (UDP glucuronosyltransferase family 1 member A5)
- Ugt2b1 (UDP glucuronosyltransferase 2 family, polypeptide B1)
- Ugt2b15 (UDP glucuronosyltransferase family 2 member B15)
- Unc79 (unc-79 subunit of NALCN channel complex)
- Usp46 (ubiquitin specific peptidase 46)
